Disease: cataract 15 multiple types
Species: Homo sapiens
Database: Rat Genome Database disease ontology annotations
Description: A cataract that has material basis in heterozygous mutation in the MIP gene on chromosome 12q13.
Identifier: DOID:0110251
Synonyms: CTRCT15; MIP-RELATED CONDITION
Parent terms: is a autosomal dominant disease; is a cataract
Evidence codes: IAGP association of genotype and phenotype; ISS sequence or structural similarity

Genes annotated directly (1):
- MIP (major intrinsic protein of lens fiber): IAGP from ClinVar; IAGP from OMIM; IAGP from ClinVar PMID:16199547; 9 more
